halothane
Homo sapiens, DSigDB

Evidence: approved drug, ChEMBL activity

Targets (1):
- HSD17B10 (hydroxysteroid 17-beta dehydrogenase 10): Potency 39810.7 nM
